Disease: hypervalinemia and hyperleucine-isoleucinemia
Species: Homo sapiens
Database: Rat Genome Database disease ontology annotations
Description: An amino acid metabolic characterized by highly elevated plasma valine and leucine concentrations that has material basis in compound heterozygous mutation in the BCAT2 gene on chromosome 19q13.
Identifier: DOID:0060950
Synonyms: BCAT2-RELATED CONDITION; branched-chain aminotransferase 2 deficiency; BRANCHED-CHAIN AMINOTRANSFERASE DEFICIENCY; HVLI
Parent terms: is a autosomal recessive disease; is a Valinemia
Evidence codes: IAGP association of genotype and phenotype

Genes annotated directly (1):
- BCAT2 (branched chain amino acid transaminase 2): IAGP from ClinVar; IAGP from OMIM; IAGP from ClinVar PMID:25741868; 1 more
